regulation of locomotion
Homo sapiens, Harmonizome dataset GO Biological Process Annotations 2015

Any process that modulates the frequency, rate or extent of locomotion of a cell or organism. (Gene Ontology, GO_0040012)

Link: http://amigo.geneontology.org/amigo/term/GO:0040012
Set type: biological process

Genes (640):
CTNNA1, ADA, PTGS2, TGFB1, CAMK1D, ACVR1B, ITGB3, HAS1, RAP2B, CCR7, NCKAP1L, SPARC, ENG, ITGA2B, ANGPT4, SST, CAMK2D, LRP1, NF1, GSX2, SLIT2, NKX2-1, ELP1, BMP10, HAS2,
GPER1, NTRK3, PTPN2, CCSAP, SEMA4D, CXCL9, F10, ADAM10, MIEN1, RNF41, ARHGEF7, MYOC, ANGPT1, AGER, CHRM1, ROCK1, AMOTL1, TNFRSF14, LGALS3, CREB3, TACR1, RAF1, ABL2, TAC1, IFITM3,
EDNRA, RAC2, TRIB1, UTS2, RNF20, ANGPT2, APEX1, NUMB, ACVR1C, HACE1, GATA3, CXCR3, C5AR2, S1PR1, SH3BGRL3, KLF4, RAB5A, MCAM, ITGB1, SCG2, DRD1, PLXNA4, AJUBA, GCSAM, CCL11,
CEP43, ETS1, AQP1, USP17L2, CORO1A, MMP9, IL4, MINK1, RRAS, KDR, CTSH, GNRH1, CCL25, SEMA3A, TFAP2A, FUZ, PRKCA, EMP2, MMP10, INSL3, ROBO2, CCL7, TMEM102, ROBO4, PTK2,
DLC1, THY1, WNT5A, PRKD1, SERPINF1, IGFBP5, THBS1, PDGFRA, CXCL8, PARD6B, PTPN23, MIA3, SELP, ROR2, MAP2K5, TPM1, XCL1, ILK, CRIPTO, SLIT1, BRAF, SNAI2, ANXA3, AKT1, MMP14,
ZNF580, TNFAIP6, FGR, APOH, ALOX15B, HYAL1, CXCL2, PKP2, SEMA5A, WNT3, CXCL10, ABHD6, TLR2, ARHGAP4, RETN, PITX2, TGFB2, BMPR2, NRP1, IL23A, PTPRJ, PAX6, TBX5, TFF2, APC,
PBLD, JAG2, SORL1, F3, IL1RN, CCL2, RAPGEF2, AP1AR, CMKLR1, TRIM56, RPS6KB1, ADORA1, HYAL2, IRS1, SPHK1, SRF, PTX3, PRKD2, NEXN, DIAPH1, HDAC6, CXCL5, TP53INP1, SVBP, CARMIL1,
RARRES2, SRGAP3, CXCL13, NKD1, PF4V1, MPP1, PLCB1, FER, AKT2, AIF1, RGCC, ANGPTL3, EDN2, APOE, TIRAP, RIGI, WNT3A, TGFBR3, TRIM26, PTP4A1, ARHGDIA, SERPINE2, KIT, FGF10, FOXP1,
SFRP2, PYCARD, PTPRK, OSBPL8, UNC5D, SPINT2, MSN, ABHD2, PIK3R1, PTPRR, C3AR1, PKN1, ITGB1BP1, WASHC1, RNASE10, MTUS1, SPAG9, PHLDA2, MID2, SINHCAF, TGFBR2, OLFM1, HSPB1, ADGRA2, STC1,
RRAS2, ZSWIM6, CDK5, MEGF8, PLXNA2, ADRA2A, BMERB1, FLCN, HDAC9, PF4, INSR, MMRN2, PDCD6, IFITM1, RHOA, DRD3, WDPCP, MKKS, MACF1, MYLK, S100A7, WNT11, TIMP1, CCR1, IGF1,
GNA13, SCRT2, TRIP6, CAPN7, TBCCD1, EGFR, EGFL7, CCL19, EPHA1, GAS6, EPB41L5, BCAS3, CD74, MAP2K1, PTK2B, NR2E1, AAMP, CITED2, PLXNA3, STAT3, VCL, CGA, ABI3, SEMA6D, HRG,
GRB7, CHRD, TRIM62, HIF1A, IRS2, CSNK2B, AMOT, PIN1, MADCAM1, VASH1, CXCR4, HMGB1, CCN1, KIF20B, BAG4, SOX9, ARHGAP5, PLA2G7, NHERF1, SNX3, CD300A, DRD2, CHRM4, ADAM9, ONECUT2,
IGF1R, LAMA2, STRAP, ADAM8, NOG, IFNG, DAB2IP, KRT16, DLL4, NISCH, BMP2, S100A14, BMPER, EVL, SYNE2, NOTCH1, SRC, PLXND1, PLXNB3, MAGI2, IGSF8, LAMA5, PPBP, ITGA2, VTN,
LYN, LEF1, TMPRSS2, CXCR2, CDH13, BBS4, ITGA3, MMP28, FGF4, RACK1, ZNF268, CXCL12, SGK1, TEK, DSCAM, IL6R, PLAU, VEGFA, CCR4, BMP5, IL24, CXCL1, ACVRL1, AZU1, SELE,
HDAC7, PIK3CD, RCC2, PPARD, PDGFA, NECTIN2, ADAM15, SP100, SRGAP2, PLXNB2, TWIST1, PDPN, HOXA7, LRRK2, DAPK3, BCAR1, SRGAP1, PPM1F, PLXNA1, ACE, ADARB1, DAB2, RAB25, SOX14, FADD,
WNT4, RFFL, EDN1, APOD, LDLRAD4, ABL1, AGTR2, CFAP20, PRR5L, PLCG1, LGR6, MCC, PODN, DPEP1, LAMB1, CCL20, PFN2, CCL21, GPR173, C5, GPLD1, FGF18, DAG1, STK24, IFITM2,
SSX2IP, PROX1, WASL, BCR, TRIM25, CDK6, TRIM31, ZNF703, DMTN, THBS4, ULK4, CEMIP, CNN2, ELANE, INS, ITGA5, CCL24, TIE1, COL1A1, MAPK14, C1QBP, RHOD, PLET1, CLIC4, TRIM21,
FGF1, HMOX1, ROBO1, PDPK1, RAP2A, ENPP2, RAP2C, PKN2, SHH, FOXC2, HTR1D, CCL28, SMAD7, LAMA4, PDE4D, NDRG4, SUN2, MARVELD3, CATSPER1, PTPRU, RELN, TNF, LPAR1, SMURF2, GDF2,
CSF1, CCBE1, FGF16, ADORA3, HDAC5, SEMA3F, SRPX2, SULF1, SCAI, PRCP, MAPK1, TRIM11, STX4, IL33, FUCA2, ECM1, PTPRC, ROCK2, HS3ST5, MAP3K1, ATP8A1, FLRT2, PTPRM, CXCL11, TRIM32,
MAP2K2, DPYSL3, UNC5C, GLIPR2, SEMG1, HSPA5, ARSB, COL3A1, KRIT1, ONECUT1, NSMF, SEMA4A, PDGFRB, ARHGDIB, USP14, ABR, FES, FCN3, HRAS, WNT5B, MET, KANK1, FAM110C, RAC1, NKX6-1,
DDR2, F2R, ALOX12, CYP1B1, CALR, DOCK10, PFN1, RABGEF1, ARRDC3, CCL5, LMNA, BCL2, CCL26, PHPT1, SPATA13, IGFBP3, HGF, BDKRB1, BMP4, ADAM17, WAS, PTEN, CBLL1, ERBB4, PODXL,
FSHB, CCR2, TRIM8, EFNB2, CIB1, GRM5, PDGFB, ELP3, LAMA3, GREM1, SRGAP2C, SFRP1, GHRL, EFNA1, VEGFC, MYO1C, KIF14, ADIPOQ, FLT4, RREB1, GTPBP4, IL6, PGAM4, PRKX, GNA12,
DACH1, TCAF2, EPHA2, LAMA1, ELP5, GAB1, NTN1, CDH1, SHTN1, TRIM10, JAM3, POPDC1, LBP, FLT1, TRIM5, SMAD3, FGF7, FGF2, IFNA2, BST2, NOD2, SRCIN1, ARAP3, RIPK3, ZP3,
FCN1, PLVAP, FOXF1, CXCL16, SCARB1, PRKCE, TACSTD2, ADGRG1, COL18A1, NR2F2, STK10, P2RY6, BBS2, RAB11A, VIL1, ARTN, SNAI1, LRRC15, SASH1, HBEGF, SERPINB3, NRP2, SNCA, ELP6, OLFM4,
JAG1, MYADM, SCRT1, CXCL3, CX3CR1, F2RL1, NODAL, NTF3, TRIM38, SERPINE1, PTPRO, TCAF1, GSN, ARHGEF39, CD81, STX3, PADI2, ICAM1, WNT7A, JAK2, AGT, PDCD10, RET, TNFSF14, VEGFD,
MMP3, MYO1F, APCS, PTPRG, CCL3, CSF1R, NOX4, EDN3, PTGER4, GCNT2, CXCL6, NF2, ITGAV, IL16, F7
